Organism: Rattus norvegicus
Source: Rat Genome Database disease ontology annotations
Evidence codes: ISO sequence orthology

Genes annotated directly (1):
- Rbp3 (retinol binding protein 3): ISO from OMIM; ISO from ClinVar PMID:19074801

Disease: retinitis pigmentosa 66
A retinitis pigmentosa that has material basis in mutation in the RBP3 gene on chromosome 10q11.
Identifier: DOID:0110393
Synonyms: RBP3-RELATED DISORDERS; RP66
Parent terms: is a retinitis pigmentosa
